# negative regulation of leukocyte chemotaxis (GO:0002689)

Organism: Homo sapiens
Source: miEAA, GO Annotations indirect mature

microRNAs (2):
hsa-miR-330-3p, hsa-miR-218-5p
